ZNF718 (zinc finger protein 718)
Homo sapiens, ChEA3 tissue library, skin

Content: genes co-expressed with the factor in samples of this tissue

Co-expressed genes (300):
RP11-137D19.1, RP11-526K21.2, RP11-221H10.1, RP11-587P21.1, RP11-384B12.2, RP3-481F12.1, TAS2R10, RP11-74D7.1, FANCF, RP11-686D22.7, SEM1P1, RP13-685P2.8, NDUFB4P1, CASP9, HMGN2P34, CTD-2033A16.2, CYB5R5, RP11-404K5.1, AMY2B, RP11-123K3.4, CSTF1, POMGNT2, RPL39P40, RP11-852E15.1, RP11-145A3.4,
CSNK1A1P3, C18orf54, RP11-291O7.1, ZNF7, RP11-707G14.8, FYTTD1, UBE2W, WNK4, MRPS9, STK3, SEC14L1P1, RP5-1068B5.1, GS1-115M3.4, SLMAP, AC010904.1, NANP, GDAP1L1, C2orf69, MPHOSPH10, RPL27P12, RP11-395L14.17, TTK, RP11-460N20.3, PIGC, RP11-157L10.1,
H2AZP3, PPM1A, ATAD2B, TMCO4, C1QTNF2, ZNF433, SP4, EIF3E, KCNJ14, LRP5L, AL513412.1, NUP58, RPS3AP24, CYB5AP4, SLC35B1, ZNF559-ZNF177, ZNF525, SNRPGP17, AC007040.11, SHPRH, C17orf107, CTD-2320J21.1, LARP4B, RPL23AP4, RP11-58A11.2,
AIRIM, CNN3P1, RP11-210K20.6, RPL23AP16, PELO, RP11-63E16.1, GRB14, LRRC34, ABHD17B, NKAPD1, TAF5, RBM27, TDG, CKS1BP7, SSX3, ZNF189, SMAD5, COX11P1, RP11-100G15.7, NAALAD2, SMARCAD1, GPBP1, MAPK8, ZNF644, C3orf38,
PRPF39, PMS2P11, ZNF738, ZNF778, TBK1, SUDS3, MAP2K1P1, RFFL, ARFGEF1, RPL31P28, SRIP2, RPL21P10, PNRC2P1, CILK1, CYRIB, NFYB, XRRA1, ARGFXP2, DCP2, MBTD1, RP11-15E18.5, ZNF626, SNRPCP11, ANAPC10, RP11-686G8.1,
HMGN2P9, TGS1, CCDC77, RP11-1085N6.1, PPIAP10, ZNF569, PANK3, HMGN2P21, RP11-681H10.1, RP1-223D17.1, GEMIN8P4, ZCCHC7, BKGD, APPL1, APLF, WNK3, SRP68P2, USP37, EIF4E, RB1CC1, SREK1IP1, RP11-548H18.2, TMBIM4, SHOC1, PGAP1,
MSH6, CXADR, CTD-2583A14.11, EDRF1, UBN2, GLB1L3, RP4-559A3.7, CTD-2312P21.1, CIBAR1P1, SH3GL3, PEX11B, RNPC3, ZNF678, POLE3, COMMD2, AC005795.1, FDX1, METTL14, TMEM167A, ARL2BPP3, RP11-956A19.1, RP11-972P1.8, DNAJB14, HMGB1, P2RY1,
AC011043.1, ZNF571, RPL23AP80, GNAI1, CSNK1G3, CTB-51E13.1, RPL35AP3, CALN1, CLK4, PPM1B, ZNF518A, MATR3, FAM76A, NANOG, TTC9B, ZNF681, RIF1, HMGN2P35, ZNF431, HNRNPH1, AC133551.1, ALG13, ELF2, ATF7IP, ZNF107,
AC254788.1, RP11-1007J8.1, NEK1, BRWD3, SNAP23, PCF11, AP000641.1, ZNF449, KLHL31, ZNF567, GTPBP10, RPS10P21, MED23, PTMA, OCLN, ZBED11, TMTC3, PTBP2, ESCO1, MED28, TAF8, ZNF138, STRBP, GAN, TP53TG3C,
TIA1, CDC40, TP53TG3F, STK26, HELLS, ZNF714, C11orf71, KRR1, CD2AP, ZNF770, N4BP2, ZNF529, HOOK1, TPP2, PWWP2A, FAM135A, HOMER1, JADE1, ADH5P3, ZIK1, NT5DC1, GRPEL2P2, RP11-810D13.1, TRIM32, LRRC8B,
IPMK, PIWIL2, RNGTT, GRAMD1C, TET1, TFAP2C, TCERG1, ADCY10P1, RINT1, ALG1L3P, RP11-147I11.1, AC006042.8, RP11-496H1.1, PANK1, TBCCD1, YY2, LRIG2, CPLANE1, JARID2, ZNF721, SMIM14, RHOT1, CCDC73, WI2-89927D4.1, GHITM,
ZNF211, AK4, ABHD12B, RPL26P30, MTX3, ZNF90, FOXO1, NAP1L2, SPAG16, ZNF649, ZNF43, RABGAP1L, SSR1, ERV3-1, ALDH7A1P3, KLRA1P, ZNF354C, RP11-49C9.2, ARL5A, ZNF615, E2F6P1, FBXW7, ZC2HC1A, GTF2A1, CDC42SE2
